myeloid leukocyte migration (GO:0097529)
Rattus norvegicus, miEAA, GO Annotations indirect mature

microRNAs (1):
- rno-miR-139-5p
